# regulation of double-strand break repair

Organism: Schizosaccharomyces pombe
Source: Gene Ontology annotations
Aspect: biological process
Evidence codes: IBA biological aspect of ancestor; IMP mutant phenotype; NAS non-traceable author statement

Any process that modulates the frequency, rate or extent of double-strand break repair.

Genes annotated directly (4):
- cdt2 (WD repeat protein Cdt2): involved in, IMP PMID:32692737
- psy2 (serine/threonine protein phosphatase PP4 regulatory subunit 3 Psy2): involved in, IBA
- rad26 (ATR checkpoint kinase regulatory subunit Rad26): involved in, NAS PMID:10559981
- rad3 (ATR checkpoint kinase Rad3): involved in, NAS PMID:10559981

Complexes and other annotated entities (1):
- ATR-ATRIP DNA damage-sensing kinase complex: involved in, NAS PMID:10559981

Further genes annotated to more specific terms (6):
cdc2, crb2, dsk1, hhp1, hhp2, pph3

Identifier: GO:2000779
Parent terms: is a regulation of DNA repair
Regulates: regulates double-strand break repair
Child terms with annotated genes: regulation of double-strand break repair via homologous recombination (2); negative regulation of double-strand break repair (1); positive regulation of double-strand break repair (4); regulation of double-strand break repair via nonhomologous end joining (2)
